Organism: Homo sapiens
Source: Harmonizome dataset NURSA Protein Complexes
Set type: protein complex
Association: protein-protein complex associations by identification of protein in complex recovered using IP-MS
Measurement: protein complex by immuno-precipitation followed by mass spectrometry

Genes (225):
ACTG1, AHCTF1, AHNAK, ALYREF, API5, ARHGEF2, ARID1A, ARID2, ASXL1, ASXL2, BAP1, BAZ1A, BCL7B, BEND3, CAPZA1, CAPZB, CCAR1, CDC42EP4, CDC5L, CDK9, CEP170, CHAF1B, CHD4, CKAP5, CLASP1,
CLTC, CNOT12, CNOT2, CPSF1, DDIT4, DDX17, DDX21, DDX3X, DDX42, DDX46, DDX5, DDX56, DHX15, DHX9, DIDO1, DLGAP5, DMAP1, DNM3, EBNA1BP2, EEF1A1, EEF1D, EEF1G, EFTUD2, ELAVL1, ELOA,
EPRS1, EXOSC10, EXOSC9, FAM89A, FASN, FBL, FHL3, FIP1L1, FKBP15, FLNA, FNBP4, FOXK1, FOXK2, GAPDH, GATAD2A, GATAD2B, GRIPAP1, GTF2I, H1-10, H1-2, HADHB, HCFC1, HDAC2, HEXIM1, HIP1,
HNRNPA1, HNRNPA2B1, HNRNPC, HNRNPK, HNRNPM, HNRNPR, HNRNPU, HRNR, HSP90AA1, HSP90AB1, HSPA1B, HSPA1L, HSPA5, HSPA8, HSPA9, HSPD1, KDM1A, KDM1B, KHDRBS1, KHSRP, KIF14, KIF23, KIF5B, KLF16, KPNB1,
LARP7, LMNA, LMNB1, LRWD1, LUC7L3, MATR3, MBD3, MBD6, MED14, MED15, MKI67, MRE11, MSH2, MTA2, MTREX, MYL12A, NAT10, NELFA, NFRKB, NHP2, NOLC1, NOP2, NOP56, NOP58, NPAT,
NUCLEOLIN, NUMA1, NUP107, NUP153, OGT, PABPC4, PBRM1, PCBP1, PCBP2, PDS5A, PHF8, POLR1A, POLR1B, POLR2A, POLR2E, POP1, POU2F1, PPP1R10, PRDX1, PRDX6, PRPF3, PSMD14, PSMD7, PSME3, PUF60,
PWP2, RAB3IL1, RACGAP1, RANBP2, RBM10, RBM15, RBM39, RELA, RFC1, RFC2, RFC4, RPL10A, RPL12, RPL21, RPL23AP5, RPL24, RPL27AP6, RPL29, RPL31, RPL6, RPL7A, RPLP0, RPS14, RPS16, RPS25,
RPS3, RPS3A, SACK1B, SAMD1, SART1, SEPTIN9, SF3B1, SF3B2, SF3B3, SFPQ, SLC26A8, SLTM, SMARCA4, SMARCA5, SMARCC1, SMARCC2, SMC1A, SMC3, SMCHD1, SNRNP200, SPATS2, SPTAN1, SPTBN1, SRPK1, TAF4,
TAF6, TARDBP, TBL3, TCOF1, TMPO, TMSB4XP8, TOP1, TOP2A, TPR, TUBA1C, TUBB, TUBB3, TUBB4B, UBAP2L, UTP18, VIM, WDHD1, WDR3, WDR36, XRCC5, XRCC6, YY1, ZFC3H1, ZNF248, ZNF318

Gene set: SC-28236 (BAP1)
